Astrocytes, Retina
Mus musculus, singleCellBase

Papers: Conditional deletion of Des1 in the Mouse retina does not impair the visual cycle in cones | Reactive microglia and IL1beta/IL-1R1-signaling mediate neuroprotection in excitotoxin-damaged Mouse retina | Disrupted Blood-Retina Lysophosphatidylcholine Transport Impairs Photoreceptor Health But Not Visual Signal Transduction | Comprehensive analysis of a Mouse model of spontaneous uveoretinitis using single-cell RNA sequencing | DISC:a highly scalable and accurate inference of gene expression and structure for single-cell transcriptomes using semi-supervised deep learning
Tissue: Retina

Markers, PMID 30645148 (1):
Pdgfralpha

Markers, PMID 31170999 (2):
Pax2 S100b

Markers, PMID 31676603 (1):
Pdgfra

Markers, PMID 31843893 (4):
- Gfap (glial fibrillary acidic protein)
- Glul (glutamate-ammonia ligase)
- Pax2 (paired box 2)
- Vim (vimentin)

Markers, PMID 32650816 (2):
Gfap, Rlbp1

Markers, PMID 32734440 (34):
S100b, Apoe, Gjb6, Rfx4, Cxcl10, Osmr, Steap4, Hspb1, Pdgfra, Gja1, Slc1a2, Lcn2, Aldoc, Fgfr3, Timp1, Acsbg1, Rlbp1, Clu, S1pr3, Ptn, Dbi, Gli3, Cd44, Aldh1l1, Vim,
Serpina3n, Pbxip1, Slc1a3, Ntsr2, Gfap, Aqp4, Glul, Pak3, Aspg
